# Regulation of signaling by CBL

Organism: Rattus norvegicus
Source: Reactome, Enrichment Map gene sets
Note: members projected from human orthologs

Genes (17):
- Cbl (Cbl proto-oncogene)
- Crk (CRK proto-oncogene, adaptor protein)
- Crkl (CRK like proto-oncogene, adaptor protein)
- Fyn (FYN proto-oncogene, Src family tyrosine kinase)
- Grb2 (growth factor receptor bound protein 2)
- Hck (HCK proto-oncogene, Src family tyrosine kinase)
- Lyn (LYN proto-oncogene, Src family tyrosine kinase)
- Pik3ca (phosphatidylinositol-4,5-bisphosphate 3-kinase, catalytic subunit alpha)
- Pik3cb (phosphatidylinositol-4,5-bisphosphate 3-kinase, catalytic subunit beta)
- Pik3cd (phosphatidylinositol-4,5-bisphosphate 3-kinase, catalytic subunit delta)
- Pik3r1 (phosphoinositide-3-kinase regulatory subunit 1)
- Pik3r2 (phosphoinositide-3-kinase regulatory subunit 2)
- Pik3r3 (phosphoinositide-3-kinase regulatory subunit 3)
- Rapgef1 (Rap guanine nucleotide exchange factor 1)
- Syk (spleen associated tyrosine kinase)
- Vav1 (vav guanine nucleotide exchange factor 1)
- Yes1 (YES proto-oncogene 1, Src family tyrosine kinase)

Identifier: R-RNO-912631.1
